Organism: Homo sapiens
Source: Harmonizome dataset GO Biological Process Annotations 2023
Set type: biological process
Association: gene-biological process associations from curated gene annotations
Measurement: association by literature curation

Genes (20):
- ACAA1 (acetyl-CoA acyltransferase 1)
- CRYZ (crystallin zeta)
- CYP1A2 (cytochrome P450 family 1 subfamily A member 2)
- CYP2A6 (cytochrome P450 family 2 subfamily A member 6)
- CYP2B6 (cytochrome P450 family 2 subfamily B member 6)
- CYP2C19 (cytochrome P450 family 2 subfamily C member 19)
- CYP2C8 (cytochrome P450 family 2 subfamily C member 8)
- CYP2C9 (cytochrome P450 family 2 subfamily C member 9)
- CYP2D7 (cytochrome P450 family 2 subfamily D member 7 (gene/pseudogene))
- CYP3A4 (cytochrome P450 family 3 subfamily A member 4)
- CYP3A5 (cytochrome P450 family 3 subfamily A member 5)
- GSTM1 (glutathione S-transferase mu 1)
- GSTM2 (glutathione S-transferase mu 2)
- GSTM3 (glutathione S-transferase mu 3)
- GSTM4 (glutathione S-transferase mu 4)
- GSTO1 (glutathione S-transferase omega 1)
- NOS1 (nitric oxide synthase 1)
- NR1I2 (nuclear receptor subfamily 1 group I member 2)
- NUDT15 (nudix hydrolase 15)
- TPMT (thiopurine S-methyltransferase)

Set: xenobiotic catabolic process
The chemical reactions and pathways resulting in the breakdown of a xenobiotic compound, a compound foreign to living organisms. Used of chemical compounds, e.g. a xenobiotic chemical, such as a pesticide. (Gene Ontology, GO_0042178)
Link: http://amigo.geneontology.org/amigo/term/GO_0042178
